Short rib-polydactyly syndrome type 1
Homo sapiens, Enrichr library Rare Diseases AutoRIF Gene Lists

Set type: genes associated with a disease
Resource: https://amp.pharm.mssm.edu/geneshot/

Genes (56):
TLR4 WDR35 APC WDR19 TCTN3 NEK1 CFAP410 GLI3 GK TCTN2 KIAA0586 IFT43 PKD2 DYNLT2B TLR3 CEP290 SOX9 CILK1 TCTN1 SPR UBC GLE1 FGFR2 PKHD1 IFT172
PAPSS2 IFT52 FUZ IFT122 EVC FGFR3 EVC2 HP GLI2 IFT80 PCNT DYNC2H1 DYNC2I2 TTC21B DYNC2LI1 SHH CEP120 ARL13B LBR POLE DYNC2I1 COIL IFT74 COL2A1 KY
HOXD10 SLC26A2 IFT88 IFT81 RYR1 IFT140
